Organism: Homo sapiens
Source: Harmonizome dataset JASPAR Predicted Human Transcription Factor Targets 2025
Set type: transcription factor
Association: target gene-transcription factor associations predicted using known transcription factor binding site motifs
Measurement: association by computational motif search

Genes (2500):
H4C15, ZNF547, PRR20E, SLC39A13-AS1, HLA-DQB2, H3C7, OR4F17, ZDHHC11, PCDHA4, FAM90A11, FAM90A22, HAL, FAM90A7, ZNF532, ZDHHC18, CYP8B1, MFAP4, GPR31, SGPP2, FMO4, ARL17B, HMGCL, LGALS3, NTMT2, PEMT,
CSF2RA, OR2T34, RGPD1, NT5C1B-RDH14, POLG2, OPN1MW3, KCNQ4, FAM90A24, FAM90A23, FAM90A12, RGL4, SLC6A14, MIS18BP1, HCAR1, SPINK14, PNKD, KRTAP2-2, DSG4, KRTAP2-3, OR4M2B, SYNPO2, SPINT4, ALPP, GP9, SULT1C4,
G6PC2, LACTBL1, FUT9, SGK3, LASP1, HLA-DRB3, WASF2, SSBP1, TF, TNIP2, CLEC1B, NBR1, CADPS2, ABCG8, H2BC4, H2AC11, KRTAP5-11, SLC39A10, CD163L1, CRIPTO3, TBC1D3I, CD1C, SOFU1, NANOGP8, GIMAP4,
PXDNL, FA2H, FBXO9, DIDO1, BPIFB1, SP100, TINAGL1, ADAMTS19, SERPINA2, CARD18, ADPRHL1, PTPRA, CA8, SPPL2C, TANK, HRNR, OR4K1, SNX31, KDM4E, RXFP2, KBTBD12, TRO, DDX5, SSX4, B3GNT6,
SPDYE6, ELL2, ACACB, PEAK3, RNASE12, OR7C1, EVA1C, DEFB127, KRTAP9-1, TMEM129, UTS2R, C1QTNF8, GPHRA, NPRL2, PHYHD1, RNASE2, OXER1, MYT1L, CPA4, LIPG, TRIM5, EXOC6, OR13C9, PPARG, ETDC,
SLC48A1, RTP2, H3C13, CDK14, LETMD1, TRIM22, FAM110A, ZNF233, GJB3, SULT1C3, LIN54, MS4A12, RBM11, CSRP1, PARP9, OR1S1, WDR38, IFITM3, SYS1, PRR9, FMNL2, SNAI2, PRSS58, GPX6, OR52E8,
DYNLRB2, GJA10, OR4P4, MLF1, OR6C1, ACKR1, NRG1, HPS3, CORO2B, CYP3A43, GCM1, MTFP1, GPR87, BAG4, LSM1, GLMN, LPIN1, DDTL, REXO5, RPS6KA6, ADRA2B, DNM3, IL25, ADAM8, HYAL4,
UBQLN4, PLCXD1, H2AP, OR2T2, WFDC10B, BEND5, TBPL1, SRSF5, CD28, RAB40A, LDLR, ZNF546, GUCY2C, OR52R1, DEPDC1B, GUCA1ANB-GUCA1A, TREML2, ABCA6, ZNF850, UNC119, SCYGR7, RNASE3, GPRC6A, NCR1, PLA2G15,
ZKSCAN2, BRCA1, MAGOHB, ZNF671, SLC7A8, CDY1B, CDY2B, UMPS, LEPROT, ANKRD30B, ZNF35, FAM240C, OR8G5, CPHXL, SLC10A1, EPN1, FYB2, RAB9B, KRTAP4-8, GABPB1, RAB44, UGT2B15, NHSL2, TGM4, CMC4,
NDUFB6, ABTB3, OR52B4, OR2B6, DEFB107B, NAT8, CNBD1, VPS28, BCL2A1, DMXL1, EEF1AKMT4-ECE2, NHLRC1, TP53RK, SMTNL1, RNASEH1, AMY1C, COMMD3-BMI1, TAF7, IFNA13, OR2G2, KLK6, HTR4, ABCB11, ZNF831, ARGFX,
CCNB3, NOX4, BUB1B-PAK6, SLC25A21, SOCS4, B3GNT7, MINDY3, METTL14, TMEM86B, TBC1D26, TTC9, FOXG1, CTAG1A, PTPN2, MSANTD3-TMEFF1, MRPL9, SKAP2, OR5J2, MRPS31, LIN7C, LINC02762, MOGAT2, NUTM2F, OGN, SCOC,
SLC16A2, CSF2, RAG2, OR6Q1, SLC19A1, EFCAB12, SUPT20H, CCNH, MFSD6, SLC52A3, DEFB107A, PGAM4, SCTR, ZCCHC9, TSSK1B, SWI5, PHGR1, GUCY1B1, TNIP1, OR2A2, SPX, ERICH6B, LCAT, IFNA1, FSD2,
OR2T5, GDPD4, STARD5, ERLN, CH25H, DCAF17, MS4A6E, ZBBX, SLC38A3, TAS2R4, TRIM41, CUBN, APOBEC4, CST9, KIFAP3, TMIGD3, COA6, ABCA4, NUP42, CHMP4B, SPATA25, PDLIM4, ATG10, TTYH1, MAP1B,
SUCO, MRGPRD, ZFPM2, HOXA7, SPATS2, DDX18, AKR7L, CLEC10A, PTPRB, BPIFB6, OR4N2, SLC4A2, MUC13, BPNT1, NOXRED1, CYP19A1, OR9G4, TEDDM1, TRIM13, PARD3B, IL6, ATPAF1, LDHD, SPMIP3, MROH7,
PPP1R16B, RARB, DUSP12, SNRPF, KIF2C, ALPK2, DPM2, YIF1B, ARPC4-TTLL3, SULT1A2, RRP7A, SLC9B2, RPL37A, MROH2A, KRTAP24-1, MFNG, LARP7, ALG10B, PRPSAP2, MST1R, MRGPRX4, SPANXA2, EFR3A, ZNF260, UGT2A1,
CCR5AS, KIR2DS2, CCNY, OR10W1, COA1, MAPKAPK5, DPEP2, LYVE1, APBA3, RAB22A, MRPL54, RBAK-RBAKDN, OR4F29, OR4F21, OR4F16, C1QTNF9B, MOCS2, KRT81, LYSMD1, PFDN4, SLC38A1, MCM5, USP53, PODXL, GNPDA1,
SCRG1, OR7A5, FAM81B, SPIN4, PLA2G10, SLC2A12, FHIP2A, LCN9, SRSF12, OBSCN, GPR34, GOLGA1, SPC25, TNFRSF4, VCY1B, PDZRN4, DYRK2, MYNN, CNRIP1, OCA2, CEP63, CD81, OR4C16, CNTD1, COA3,
PITX3, OR52L1, IL22RA1, SAA2, UBAP2L, GLYAT, MRPS34, TBC1D1, SLC51A, ZDHHC19, CPNE6, OR56A3, BMP10, TMEM94, OPLAH, GTPBP2, MAD2L1BP, SUMO4, PPM1A, FAM90A16, FAM90A9, FAM90A20, FAM90A5, FAM90A13, FAM90A8,
FAM90A18, FAM90A14, FAM90A3, FAM90A17, CPO, DCAF6, LIM2, SMC6, SLC9A2, ARHGAP23, EPCIP, KMO, NDUFB3, HYCC2, IL20, PRPH2, SH2B3, STRADB, DYNC2LI1, STC2, PLAAT3, ICAM3, DAAM2, PALLD, MRPL36,
C1R, B4GALT6, MS4A14, NPY4R2, MOCOS, OR10P1, SH3GL3, PCYT1B, SPATA31C2, SLC17A1, FAM186B, UGT1A8, MTIF3, ALPG, CLCF1, TKTL2, ACAP1, PRR23D2, KLHL24, MPDU1, C8B, ENO4, CRCT1, STING1, CXCL9,
KRT38, UGT1A10, FBN2, TRIM35, PTK2B, PPIAL4E, FCGR2B, FCGR2C, INO80E, AMN, DDI1, BEX2, IL17F, TRPC6, SLC35G4, LBHD1, FAM90A15, MYO15B, TNFSF13, TMC1, CA9, C2CD4D, TRHDE, MEA1, LRRC72,
NGEF, RIPOR2, FAM9B, DRD5, BPY2C, SPRTN, CA4, IL17RC, NABP2, PRKAA2, PLPP3, TNFSF11, RASL10B, SLF1, TMEM17, GOT1L1, FLYWCH1, DUSP28, AKAP7, PIK3R6, OR13C2, TFIP11, NEIL3, AHR, CHRFAM7A,
CDK2, CYSLTR1, PHAX, KPTN, CRYGC, IGF1, FAM53A, CARD14, IFITM10, LAG3, ZNF581, ZNF580, SGPP1, FSD1, JAML, MRAP, CNGB1, SLC38A11, RFESD, TEX47, ADGRE1, PEX5L, ASCL3, LOXL2, ARHGEF18,
H2AC19, NCDN, ACYP1, OCIAD1, H2AL3, DERL3, DRP2, BTLA, DDX50, MICAL2, PNLIPRP3, TMEM126A, CNTNAP3B, HSFX3, SPMIP8, RAMP1, RAD52, ERC1, ZNF683, POC1A, TIAM2, CPNE5, BCR, PTPRK, GNAI1,
PCDHB5, DDI2, CNPPD1, DMRTC1, CCR2, BBOX1, CNTNAP3, DCBLD1, HS3ST4, UBXN10, SAMD8, PATJ, PNLIPRP2, RGS19, OPRL1, CEACAM21, TAS2R40, SNTB2, HMGN3, TMEM144, OR4D10, EIF5AL1, CASP5, TRIM44, C1QTNF5,
KLF11, TGFBI, USP32, NPS, GRXCR1, SAXO6, MYO1E, URB2, KCNE1, MMS22L, VPS53, TRIT1, ZNF689, PROKR1, AKR7A3, LCN10, KIAA0825, MYH15, REEP3, KIF13A, RAB17, HES3, MT1X, SH2D2A, SNCAIP,
OBP2B, NANOG, UGT1A3, IL15, SERPINA4, SERPINA5, TEKTIP1, PCDHB16, KRT77, ST6GAL1, SCYGR5, GPRC5D, GLB1L2, MASP2, ARHGAP11A, ZNF717, HECA, PRKCG, SLC7A5, FXR1, DHX38, LCE2B, TUBB4A, AKAP14, KRT36,
RBM33-DT, TIGD1, EIF4E2, DEFB128, TNIP3, ADAM22, TNFAIP3, BMP4, DIPK2B, NTMT1, PLEKHG2, UBA3, SERPINA1, SPATA46, AGR3, CGB5, ETFA, CDC20B, REXO2, ATP6V0B, MAGED4, OR8A1, PPP2CB, RHOD, NYAP2,
BHLHE22, TBC1D24, PTPRN, CNGB3, RPL23, PTRH2, HSD17B1, ASCL4, HBZ, AFAP1L1, ZSCAN26, DEFB119, MLIP, TBX19, CACNG1, NIPAL3, BFSP1, DSTN, OLFM3, CYP2C9, APLP2, SEPTIN8, OR52N2, PANX1, NAT10,
HEXA, GSTZ1, POMT2, HHIPL2, SEC16B, CHRDL2, PTP4A1, ANKRD2, SPINK8, HYAL2, ATP1B1, CCR3, FOXD4L3, NSG1, UGT2A3, LHCGR, EXOC8, RNF7, ACTRT3, BBS10, FOXO3B, OR5M10, SPOCK1, MMP12, GCSAM,
RSKR, SLIT3, GNL3, NFILZ, MXD1, TMT1B, SCUBE3, FRRS1, SRGN, KRTAP9-2, GPAT2, VWA1, FCGR1A, CSPP1, NDUFAF2, MRPL58, PRDM13, PYHIN1, PTPRQ, OR2Z1, CAMSAP2, TRIM77, GPATCH2, CDK15, TBC1D3G,
DUT-AS1, THUMPD1, AMY1B, TMX4, ATAT1, FMR1, EIF2AK4, STX7, OR4C46, POTEF, CYP21A2, GPR160, LOXHD1, OR2T11, TTBK1, SLC30A9, CYP17A1, BPIFB2, CDK8, COMMD3, MRAP2, KIF5C, COPB2, CDC42EP4, LGALS12,
STATH, CBY3, RABGAP1L, ARHGEF28, FPGT-TNNI3K, PXT1, KRTAP12-1, UBE2D1, CTSO, DENND10, USO1, PNLDC1, RIPPLY1, IL33R, IL18R1, ZNF174, ZSCAN32, INPP1, ZNF16, RPRD2, RSPH14, POLR2C, GPBAR1, SNAP47, NOPCHAP1,
B4GAT1, OR6B3, FRK, HMGCR, ZNF749, CD79A, MS4A4A, SLC5A9, SLC35G1, LY86, NTM, WDR87, ZNF251, CTSS, SERPING1, LACRT, GDF2, HPGDS, TINAG, CHCHD3, TFRC, SPMIP2, LCN15, LPAR3, TMEM92,
SMYD3, FCER1A, LRCH1, FOLR3, POLR3C, CAMK2A, MCCC1, POU5F1B, CDC50B, KRTAP12-3, RSPH4A, MYBPC3, OLR1, CPXM2, CYP2E1, RPL37, ACSL5, LAMP2, KRTAP10-4, ZNF772, NCOA4, XIRP2, FOXD4L4, CLUL1, HECTD2,
RNF222, BRINP2, SYT12, SLC22A25, OR6Y1, PRKCSH, CST1, FBLN1, NUP54, TBC1D10A, TMX1, XNDC1N, SNED1, RNF146, WASH8P, PATE2, GOLGA8M, NOA1, POLR2B, IGFBP2, LOXL3, IMPG2, TTC39A, ANKRD40CL, ASCC3,
TCF21, ASB14, CAPN13, GCSAML, SNRPN, SFI1, PRKAR1A, DEFB125, IFNGR1, ABCG4, SINHCAF, FAM240B, ACTL9, ZAP70, SPATA31A1, SPATA31A7, SPATA31A5, SPATA31A6, F9, FOXD4L5, WDR17, GSTM2, P2RX6, AMY1A, OR1F1,
MSRB1, AK8, CDCP2, PMS1, SYVN1, LCE3D, SCML2, ZKSCAN7, SCLT1, CRHR1, FUT8, FABP3, FSCB, ZNF816-ZNF321P, ZNF816, POPDC2, BCKDHA, DRC7, PRKACB, TMEM208, PHPT1, CTRL, AADAC, SLC9A9, KCNH1,
KRTAP20-1, PCDHA7, ASXL3, OR2A1, COA4, PAAF1, SP5, SLAMF9, RIGI, STARD4, S1PR1, FDCSP, TRIM31, MRPL13, THUMPD3, BLNK, IL4, COPZ2, ATP6AP2, OIP5, GOLT1A, PHYHIP, HLA-F, EYS, TMEM233,
TMEM151A, EYA4, HOXD4, SP6, SMIM30, DPH2, SLC7A11, DACT2, NTRK1, MUC12, RTN4RL2, PRKCI, MAP2K4, IL38, PPIL2, CAPN8, ADORA1, ZSCAN22, FAM78B, TSFM, CKMT1A, CKMT1B, RMDN2, OR4F15, OR2T27,
ABCC11, IFIT2, ARMCX5, HLA-DQA2, NPIPA8, PTPN1, IFT88, BUB1, OTOG, TIMD4, CNNM3, UBR2, DCLRE1B, AKNA, DAAM1, KDM4F, ZNF66, THBS2, SLC60A1, GAGE12B, CST4, SLC22A9, PCDHA12, LY75-CD302, PGBD1,
LRRC25, ZNF560, AGPAT4, CSMD1, FAM180B, PNLIP, S100A5, A2M, DCAF10, GBP5, TMEM165, WDR19, NXPE3, PRDX2, ENSA, ERP29, CCDC121, GFRA3, ACBD5, TRIM10, GTF3C4, CXCL8, TP53BP1, IGSF23, METAP1,
TBCCD1, TRPV1, PIGR, VGLL1, DEFB135, GTF3C6, SS18, MUC6, CDH18, CACNA1F, PRM2, CCDC34, OR52J3, PRND, SPARCL1, TICAM1, EPAS1, CLEC3A, OR11H12, NR1D1, MALL, SUCLG1, CFHR5, KRTAP11-1, EPHA4,
CCL15, ZBTB1, RBL1, NELFCD, ZFP1, CD53, CSP2, HIF3A, MYL12A, SH3GLB1, ANKRD55, OR8B4, RDH16, FGL2, MAPK7, PKLR, NSG2, ICE2, COMMD8, SLC50A1, GANC, MARK4, NFIB, UBE2NL, UNC13D,
IER3, PSMC3IP, CLCN4, OR6C68, PRAMEF2, POLR2F, CD200R1, CLCA4, OR6J1, HDAC11, PROC, LIPN, RPS6KA2, KRT24, CLDN10, ZNF582, DPYSL5, RGS4, SCML4, FN3K, ENY2, TGFBR2, DYNLT5, EML2, OR1E1,
PCDHA6, H2BC12L, OR5AN1, KRTAP21-1, CABCOCO1, MCMDC2, QRSL1, RTN4IP1, RARS2, ORC3, TAFA1, PENK, LGR6, P2RY4, CYP4Z1, SLAMF6, ENDOV, MAP7D1, HEPACAM2, TMEM207, C1GALT1C1, MRPL55, PRAMEF1, ZSCAN23, DUSP13B,
COQ2, BSX, TRAPPC14, IL12RB2, PEX12, DCTN4, GP1BB, KRTAP4-2, CCDC27, GABPB2, CDC42SE1, CHMP2A, PPOX, RWDD4, OR11H6, DNAJC10, SLC25A2, RTRAF, RNF103-CHMP3, HES7, AKR1C4, CAMK2B, NR1H4, DKC1, GGT5,
R3HCC1, CREG2, GGTLC2, TAS2R60, HVCN1, BMX, EGFL7, EML6, SEPHS1, EIF4EBP1, TRAM1L1, SH3TC1, FRMD6, FAH, FAM135A, METTL17, MGST3, DRC1, SNCG, PCARE, PTK6, RTCA, ADAMTSL4-AS2, MAGED2, RNPEP,
RAVER2, LMO3, CEL, ZNF552, CDY1, CDY2A, SPNS1, KDM3B, TYW1B, FKBP11, ARL6, H2BW2, SAMD9, WDR46, SULT1A1, SPAM1, LEUTX, OR4A47, METTL23, ADAMTS9, HMGXB3, AGMO, LHX6, SPOPL, S100A7A,
CD7, DNASE1L2, ITGA2, CCL14, SCGB1D1, KRTAP4-11, B4GALT4, TFAP2D, CCSAP, MTOR, SOAT1, KLHL8, DNAAF2, CHEK1, FGA, PCMTD1, KCNT1, KCNJ15, TMEM223, ZNF514, ABHD16B, RHEX, PRKD1, HSPA1B, IFTAP,
TPSD1, KIR2DL3, FEM1C, IGF2BP1, RHOH, ZNF418, SEC61G, PSG8, NALCN, DDR1, OR6C6, POLR2H, TXNDC12, RNF19A, DTWD1, FAM227B, PPFIA1, JTB, IFNA21, SMIM38, ADPRH, NAA11, SNURF, IQCF5, TMEM213,
PALD1, KRTAP10-11, SLC49A3, SUPT16H, KRTAP5-2, OR2S2, CA3, THOC5, CHMP7, WNK2, PCDHGB4, TBX20, CCDC30, ZNF883, ATP10B, STK32A, UBE2D4, URGCP, TMEM63B, POLR1A, SPACA6, IZUMO3, PARP14, OR51B4, INSL5,
MYBL1, ALOX15B, ENTHD1, RPF2, SEMA3C, WSB1, WFDC10A, COX10, PRR5-ARHGAP8, LAMA4, SBDS, HERC3, PYURF, PIGY, ZNF197, ARHGEF33, HMOX1, DEFB110, DYNLT2B, LAMB4, DCAF12L2, GOLGA6L9, IL36RN, OR5P3, KRTAP21-3,
PCDHA2, SNX30, HSPA14, MSANTD7, IKBKG, GDI1, HMBS, PTK7, SLC35D2, CHAMP1, CAPN11, SACK1A, OR2T3, CD109, GABRA5, FOXB2, SNF8, INPP5J, OR5AC2, CA14, KCNE4, LPL, KRTAP16-1, SDR9C7, DNAJB8,
NDP, PHF12, GPRIN1, GDE1, PDZD4, RFX4, ARPC2, TMEM132B, EXOC3L4, WDR13, PHOSPHO1, SLC6A7, HCAR3, HCAR2, EML5, UXT, OR5A1, HYOU1, CFH, TOX3, ZNF674, GPER1, RESP18, BBS5, STX17,
DCAF12L1, METTL6, CT45A8, HCN3, IL9, CPNE4, ELANE, ANKRD33B, OR1J2, CD5L, ZNF491, CCDC74A, OR9Q2, TAF11L11, SLC26A4, ZNF606-AS1, RPGRIP1L, PRICKLE1, KRTAP6-1, HLA-DMB, ZBED2, FAM47E-STBD1, FAM13B, NUP205, ANKRD60,
POLH, KIAA1958, TAS2R13, INSYN2B, SLCO1B1, CLIP2, SP140L, RAB33B, DCTN3, GFRA1, LYZL2, ISY1-RAB43, KLK2, DIRAS2, KRTAP4-9, LOC100996750, ST20-MTHFS, LEO1, LUM, PYGB, ZNF512B, GTF2H2C, EMB, LARGE2, TTC39C,
ARL15, KRTAP1-3, LY6G6F, AVPR2, STAU1, SERPINA12, RGS22, SMTNL2, CMTM7, SLC25A16, ACOT4, COL11A1, OR13G1, MYO7B, SEMA3E, CCL13, ARL10, MOGAT1, VAC14, AGAP2, SRSF1, PUS3, ITCH, PDZK1IP1, SGSM3,
CCT8L2, ZNF616, BOK, LSMEM2, CPAMD8, PLB1, ATP13A5, SANBR, PRSS35, CLEC16A, CYP4F3, UBE2E2, GALK1, KRTAP9-7, SFXN4, GK3, ENAM, KRTAP20-4, NEDD9, HLA-DQA1, BIRC5, CCN5, ABCB5, PINX1, SEC13,
MT1B, IGFL4, RPS9, SLAMF8, MT2A, CSF1, JPH2, CPB1, PLA2G5, INSIG1, SLC25A37, CHST7, LGI3, PTPRZ1, RNF44, IFNE, TMEM186, CCDC187, SLC25A4, LPGAT1, TAB2, MYO1A, CATSPERT, FZD7, CCDC185,
EBLN2, SELENOS, PSMD13, SIRT3, IFNA6, F5, SARS2, MMP24, KRTAP9-6, ISG20, CARS1, RPL10A, AGAP5, FRG2C, DAB2, KLKB1, BMPR1A, RETNLB, SLC12A7, PGPEP1, PITPNM3, KCTD17, TCF23, HSFX4, GIMAP8,
RBM14-RBM4, TRIM49, EDAR, SPATA31A3, OR8B8, TRRAP, GALNT15, KIF20A, NHSL3, IL9R, MISP3, STAM, CCNYL1B, ZDHHC4, IRF2-DT, MSMP, SYN2, SRD5A1, NSUN2, GYPC, FILIP1, ZNF428, RIMBP2, TRIM49C, SLC6A20,
TRIM49B, ZNF391, ARTN, LTBP3, GJD3, SUN5, KRTAP6-3, MRGPRX3, COBLL1, EXOSC4, SERPINB5, SAMD15, ASCL5, HDGFL2, KPLCE, OR8D2, SSR2, CLEC6A, KRTAP9-3, AGL, MS4A4E, PROSER2, MGAT4C, CD47, EDN3,
MAGEF1, B3GALNT2, CCDC25, TRIM48, ATG13, SCN8A, KRT37, PDE6A, ATP6V1F, TMPPE, GLB1, OR51F1, PLPPR1, HSFY2, TLN2, CD160, CAV3, VPS39, TMEM161B, CST5, REC114, PGCKA1, CLEC4E, DSCAM, MUL1,
TMEM255B, PTCD2, PVRIG, GPX5, COL28A1, ANKRD53, DNAAF10, SLC36A2, VAT1L, SEC63, ANAPC10, DEFB134, MKKS, GKAP1, OR1Q1, CCNL2, CDC6, STAT4, BDP1, SLC27A1, ERVV-1, SPMIP6, NMUR2, ZNF517, CCDC179,
NEURL1B, ROPN1L, MMP7, PCDHGA10, CCDC88B, OR1M1, TMPRSS11A, ZNF225, ZNF707, RCVRN, NOTCH4, MITF, RHAG, PIM2, RELCH, DMRT1, ZNF367, PRAME, CPSF4, ZNF570, ADSS1, MMAB, IRAK3, HOXC12, SRSF8,
CSNK2A3, CLVS2, SUDS3, MRPL15, CTAGE8, LRFN2, SETD5, LPIN2, OR9Q1, ARHGAP9, ACE2, GNMT, MAP3K6, ZNF592, PABPC4L, PPIA, ZSCAN10, OR51I2, MAP4K5, CSTF2T, PCDHB7, SDHAF1, SLC13A1, TRMT2B, CALML6,
TDRKH, MUC1, GRIK4, SMIM42, FASTKD1, TMEM216, NDUFA13, RAB1B, TRIM43B, EEIG2, SEC23B, KRT7, RPE65, GLRX5, ASB16, OR52I1, OLIG2, ZNF407, TLE1, GGCT, FRMPD1, HNRNPUL1, TFAP2C, SLC22A13, VWDE,
KDM4C, ISLR2, CHADL, ZNF501, TEX13D, HIBCH, EXOC7, SELENBP1, BOD1L2, TFPI2, ERO1A, TTC5, JMJD1C, IRF6, ZNF774, HEATR1, LIX1, RAB13, MLKL, TEKTL1, CTSE, SOX6, ANKRD20A1, PTRH1, IYD,
NEMP2, COX7A1, DOK1, EPGN, CD36, THBS1, MYBPH, SMIM7, PARM1, RBMX2, INTS9, KLB, TIMM13, PITRM1, UTY, CFB, MEN1, CES2, CIAO2B, CYB561D2, COQ4, RSL24D1, ADCY1, MAFK, PCDHB6,
DNAJC12, SYNE2, LY6L, POLK, CD1E, ATP2B4, IL1R1, ALG2, PGAP3, OR4C3, VTCN1, ALDH18A1, ELSPBP1, SMIM5, MS4A18, CD164, ZNF710, USP4, TARS1, MYF6, SERINC5, LRRTM3, LCE3C, PPIAL4H, ABCD3,
PABIR3, MAGEB1, CEP70, ARFGEF1, UNC50, COA5, ENDOD1, BOD1L1, ASB15, VDAC2, NDC1, B4GALT3, CASP8, ZNF454, KRTAP9-4, CCDC170, SLCO1A2, PDK4, BRIP1, TSC2, VAMP5, MYH13, ALDH1L2, FASTKD5, NR1H3,
OR13C8, RPLP0, ATP1B3, TRMT61B, TMEM128, MMP2, RPS19BP1, AP2A2, PSMD9, SDR39U1, ZNF510, OR4D1, SEMA5A, BPHL, LOC112694756, TTLL11, FBLN2, STRIT1, HOXA10, HOXA10-HOXA9, MYL12B, CEP85L, SLC16A4, XPR1, ZNF217,
PADI4, GRK6, ARFGEF3, SPATA31F1, NCOA6, SSRP1, SCYL2, FAM181A, CNGA2, GPR45, UGT1A9, FCGR2A, IQCN, NPIPA2, VNN1, RPS12, PRAMEF12, LRIF1, VPS37A, GP2, ATP1A2, LIN7A, ZNF572, HSD17B2, MGARP,
BGN, FRMPD4, ABCA8, SLC39A8, HS1BP3, CDRT15L2, CNTRL, NFKBIA, TMEM269, ERCC8, FBXO2, NTNG2, CMTR1, KICS2, ATF4, PPARD, YME1L1, FLACC1, OR2B11, OR1C1, NELL2, USP48, ADD1, S100A4, S100A3,
BRAT1, RAB28, LYPD3, FOXR1, ABCC10, ATF6B, AARSD1, CHAF1A, CLPSL1, CHCHD5, RBM20, CIART, FADS6, CDRT15, NUP155, TRUB1, SCUBE2, MGAT5, UBE2Z, TBC1D3, TBC1D3B, NCAPG, ZNF135, GM2A, ACSL1,
CES5A, SCFD2, ZIC3, PLAG1, SRRM3, ELAC2, IP6K2, HDLBP, SHISA4, PCM1, LGALS13, COL7A1, UBE2B, CDKL3, INMT, WDR77, NOMO3, NOMO1, CLCA2, OSBPL10, FBXO28, ITIH6, NRARP, UNC80, PDHA1,
RLN3, PTGFR, OARD1, PSD3, AKR1C1, LCE2C, OR7G1, DENND4B, CD38, TMED9, ZNF331, NFE2L1, MAP1LC3A, ZNF385A, RAB43, TBP, TUFM, SH2B1, CSNK1E, SERPINB3, SERPINB4, CCDC73, KRTAP9-9, USP51, KRT13,
PPIG, CHMP2B, GPD1, SLC35G5, IRF1, MBD3L4, OR7E24, MTERF1, CA10, PM20D1, CD300C, AVPR1A, SORBS2, ACVR1B, VPS25, KRT10, OGDHL, GPANK1, LYZL1, RDH12, PLEKHF2, NUTM2G, SYTL4, GPR15, ADRB1,
RSPH10B2, AKT1S1, FAM81A, SLC39A2, SLCO3A1, IFT70A, IFT70B, ZNF280A, CNGA3, BCL9, SEMA6D, CCDC80, STXBP1, KAT7, ABHD13, MAGEA6, NME5, ACOX3, SLC11A1, RPS3, ADRM1, ARHGEF12, IGFALS, NFU1, TCAIM,
P3H1, YARS2, COX5B, IKBKB, SWSAP1, HOXC9, CDYL2, GPR174, ADPRS, AMIGO1, OR51T1, AKR1A1, DTD1, CEP192, PYDC5, AGAP3, RANGRF, KLHL25, LGI1, POU6F1, HSFX1, TRIM14, SNRNP48, LITAF, FCRL3,
SEMA4B, PI16, TSPAN6, COPG1, BTRC, AKAP17A, CD79B, ZBTB9, KRT33A, PNPLA5, OR10AC1, IGSF10, ZNF347, UNK, OR5AP2, CEBPZOS, ZSCAN5A, KIF1C-AS1, PCK2, SMIM26, CHML, DEFB108B, CRPPA, FAM199X, IMP4,
STK35, SERPINA3, RPS23, ETS1, PLPPR3, CPED1, TM4SF1, PHF24, WFDC6, UMAD1, SLC35F4, TCIM, CAPN2, VPS18, NPHP1, MCM10, CCR7, SLC35F6, CENPA, IGFL3, PARPBP, NUP37, CALR, MASTL, JARID2,
PCDHGC3, DHX30, PTS, RBFOX2, TEX264, MMP14, ECM1, PLCL2, HPN, ERI1, CYP11B2, SLC25A18, RTN4R, ABCA9, NDUFB9, TATDN1, TMPO, INTS15, EIF4EBP2, BAALC, TMEM42, SRP72, IMPDH2, WRAP53, SMCP,
TTC16, MRPS10, DEFB1, ZNF770, SEC14L2, DDX17, THSD1, BLK, PGA4, PGA5, SERPINA6, ZP4, GLRA1, DLGAP3, IL1RAPL2, KIF23, LCT, BTBD16, CTNNA2, AMELX, GATD3, MICALL1, RGS18, OR2AE1, ZNF624,
DTX3L, OR8I2, CMTM6, DDX59, ZNF181, OR51B2, FIBP, CRNKL1, TJAP1, MS4A7, ZNF765, TLCD4-RWDD3, VCL, RBM47, PAM16, PPIAL4D, PPIAL4G, HIRIP3, EBF3, RPL32, RACK1, ZNF142, POLA2, ZNF140, PRDX1,
TERF2, MICOS10, TBCEL, LINC02854, ZNF516, DAGLA, TSHB, HEATR3, GABRD, ASRGL1, ECI1, SLFN12L, SCT, CDC25C, KCNH8, SSPN, OR51V1, HPCAL1, ANKRD66, TTYH2, SOX10, FAM124B, BRDT, PLAAT4, PINK1,
OSGEP, WWOX, RPL31, EIF3I, PHKA1, COCH, CLTRN, CPSF1, OR52N5, LMNB2, NCAM2, CEP112, FOXD4L1, CLEC12B, NRM, TSPAN4, ST6GALNAC2, HGFAC, LAMTOR3, PKD1L2, ZNF274, ARHGEF7, GGH, CREB3L1, ECRG4,
GALNT14, ZPBP, ITPKB, SRFBP1, TMPRSS2, ANKRD7, SLC5A2, TESPA1, ILF3, PXMP2, WASHC3, CACNB1, RPTOR, GNAT1, RAB11FIP5, CHRNA2, SCYGR2, SIX3, HDGF, POLGARF, SPRY1, CPB2, TSPAN2, IARS2, CETP,
ODAD2, H2AC6, NUDT18, CYSTM1, PATL2, B2M, SLAIN2, YWHAH, KEAP1, HTR3B, RBBP9, CAMKK1, YJU2B, MTBP, SRRM5, CDK3, HOXD1, PLXNA4, ARL6IP4, PEPD, FDX2, ADO, PLAC1, CWC27, CEMP1,
PRAMEF7, CCRL2, USF2, OR6B1, KCNK18, TIMP3, GLT6D1, KLF3, CPLANE1, COQ3, MSH4, MTMR1, DPH5, COMT, OR2A42, PHOSPHO2, KLHL23, CFAP210, ARLN, ADAMTS10, RTL1, SLC7A9, FAM221A, ELMOD1, USP17L7,
DEFB118, NFATC4, ADORA2A, PHRF1, HIGD1B, UCHL1, DCAF4L1, GUCA2B, RNF183, MRTFB, CYP27A1, ZNF845, TRIM32, KCNMB3, IL33, RNF39, SUPV3L1, SSB, ZNF611, SIPA1L3, TFDP3, FGF12, TYROBP, FBXO40, YIPF1,
MLXIP, CMPK1, DHX58, DPPA4, STYK1, PLGLB1, RPP30, PDPK1, FAM24A, SCN11A, WDR48, SPRY3, TRIM49D2, BACC1, ACTL7B, PIGW, TIMM22, SRMS, FNDC11, CDH11, TMEM135, TTF1, COL27A1, IL24, OPRM1,
CD300LB, CLN8, LCE3E, MAFF, ZNF561, FCMR, THOP1, EXOC3L1, CST2, NDRG4, AUH, MRPL50, RNF215, DERL2, CCDC28A, PTPN6, RHOQ, SAYSD1, PWWP3B, RPS5, MAVS, ST3GAL5, PMPCB, CEP250, GDF5,
ITGB3, COL6A5, FLT1, SIPA1L2, MAGEB17, SCGB1D2, EFCAB3, ITGB1BP2, CLEC4D, SOCS5, PLSCR5, ZNF440, SLC25A5, CCDC17, SLC10A6, CLDN3, KCTD20, PTPRT, PSMD5, SLX9, GPR141, KRTAP4-5, PRRT2, ARR3, KNDC1,
COX7A2L, LIPI, MAB21L4, CXCL1, TM7SF2, SMAP2, NUDT22, TRIM26, NRN1L, BCL11B, SLC10A4, RAB5C, TMEM225, GPR157, WDR75, ARHGAP28, PLGLB2, PEX19, ARSL, TNFRSF11B, TRAPPC10, IRAG1, FOXS1, REXO1, FAM120AOS,
TAB3, IFIT5, TMEM244, MRGPRG, FAM237A, EML1, VTN, GPC3, GNAL, SPATA31H1, ATF6, H2BC13, OR2T7, POP7, BPIFC, MAPK8, STX18, MMD2, ATRAID, GPR119, EDIL3, PARP11, RADX, KLC4, SEC22A,
GPR33, STEAP2, NFYC, TAF3, UGT2B17, GMNC, ST18, ZNF549, KIAA1614, USP14, FAM47A, GMEB2, HSPA1L, ANKRD49, MRE11, EDNRB, RIOX2, PATE3, TTLL12, EVL, OSGEPL1, UGT1A4, FCRLB, SH3GL1, ZNF682,
CAVIN4, MECP2, SFRP4, NKAPL, SLCO2B1, ZNF525, GALNT11, RAB31, CD200R1L, PSMB8, KGD4, EIF4A3, MAP4K2, VEGFA, GRIA2, ABTB2, COMP, CIMAP2, RCAN1, DEFB115, CLINT1, STUB1, S100A13, CHTOP, PHKG2,
TMEM9, KCNJ8, LHPP, POU2AF2, HIP1, COG6, UNCX, WIF1, SDSL, USPL1, TTC36, WWC1, ZNF599, AP5B1, COX6A2, TMEM108, MON1A, ZNF837, ZNF337, ZCCHC18, RNF40, DNAJC3, GRHPR, SPAG11A, ELOVL7

Gene set: NR3C1
nuclear receptor subfamily 3, group C, member 1 (glucocorticoid receptor). This gene encodes glucocorticoid receptor, which can function both as a transcription factor that binds to glucocorticoid response elements in the promoters of glucocorticoid responsive genes to activate their transcription, and as a regulator of other transcription factors. This receptor is typically found in the cytoplasm, but upon ligand binding, is transported into the nucleus. It is involved in inflammatory responses, cellular proliferation, and differentiation in target tissues. Mutations in this gene are associated with generalized glucocorticoid resistance. Alternative splicing of this gene results in transcript variants encoding either the same or different isoforms. Additional isoforms resulting from the use of alternate in-frame translation initiation sites have also been described, and shown to be functional, displaying diverse cytoplasm-to-nucleus trafficking patterns and distinct transcriptional activities (PMID:15866175). [provided by RefSeq, Feb 2011] (NCBI Entrez Gene Database, 2908)
Link: https://ncbi.nlm.nih.gov/gene/2908
